Organism: Homo sapiens
Source: Enrichr library Virus-Host PPI P-HIPSTer 2020
Set type: human proteins that interact, or are predicted to interact, with a virus or viral protein
Resource: http://phipster.org/

Genes (32):
- UBD (ubiquitin like modifier D)
- YWHAQ (tyrosine 3-monooxygenase/tryptophan 5-monooxygenase activation protein theta)
- H2AC7 (H2A clustered histone 7)
- CDK2 (cyclin dependent kinase 2)
- APP (amyloid beta precursor protein)
- TRIB3 (tribbles pseudokinase 3)
- PRPF40A (pre-mRNA processing factor 40A)
- YWHAE (tyrosine 3-monooxygenase/tryptophan 5-monooxygenase activation protein epsilon)
- H4C1 (H4 clustered histone 1)
- SRC (SRC proto-oncogene, non-receptor tyrosine kinase)
- TCERG1 (transcription elongation regulator 1)
- NPM1 (nucleophosmin 1)
- UBC (ubiquitin C)
- FN1 (fibronectin 1)
- YWHAG (tyrosine 3-monooxygenase/tryptophan 5-monooxygenase activation protein gamma)
- HLA-C (major histocompatibility complex, class I, C)
- BAG3 (BAG cochaperone 3)
- H2AC4 (H2A clustered histone 4)
- MSN (moesin)
- YWHAH (tyrosine 3-monooxygenase/tryptophan 5-monooxygenase activation protein eta)
- YWHAB (tyrosine 3-monooxygenase/tryptophan 5-monooxygenase activation protein beta)
- STAT1 (signal transducer and activator of transcription 1)
- MACF1 (microtubule actin crosslinking factor 1)
- CHERP (calcium homeostasis endoplasmic reticulum protein)
- SFN (stratifin)
- EP300 (EP300 lysine acetyltransferase)
- GRB2 (growth factor receptor bound protein 2)
- CSNK2A1 (casein kinase 2 alpha 1)
- H2BC21 (H2B clustered histone 21)
- YWHAZ (tyrosine 3-monooxygenase/tryptophan 5-monooxygenase activation protein zeta)
- EZR (ezrin)
- CTNNB1 (catenin beta 1)

Gene list: Human adenovirus D37 DNA-binding protein (gene: E2A)
